Organism: Homo sapiens
Source: Enrichr library Rummagene signatures
Set type: gene sets mined from supplementary tables of open-access papers
Resource: https://rummagene.com/

Labelled up (226):
ABAT ACO2 ACOT13 ACTR10 ACYP2 ALDH2 ALDOC AP2M1 APP ARF3 ARF5 ARPC1A ARPC3 ASAH1 ASTN1 ATP5F1A ATP5F1C ATP5IF1 ATP5MC3 ATP5PB ATP5PF ATP5PO ATXN10 B2M BAG6
BET1 CA11 CACYBP CALM1 CALR CAP1 CAPNS1 CCDC6 CCDC92 CCT2 CCT4 CCT5 CD200 CD59 CDH11 CDH18 CHMP2A CHN1 CLIP3 CLTC CNTNAP2 COPS4 COPS5 COPS8 COX11
COX4I1 COX5A CRMP1 CYC1 CYCS DARS1 DCTN6 DDOST DDX47 DGKB DIRAS2 DLG2 DMXL2 DNAJC8 DYNLRB1 ECH1 EEF1E1 EIF1B EIF2B1 EIF5 EPHA4 ERGIC2 EXOC1 FABP7 FERMT2
FH FHL1 FIBP GABBR1 GABBR2 GADD45GIP1 GNAO1 GNB1 GOT1 GPI GPM6A GRIA1 GRPEL1 GSPT2 GSTM3 GUK1 H2AZ2 HEY1 HIGD1A HINT1 HLTF HNRNPK HOPX HSP90AB1 HSP90AB3P
HSPD1 IARS1 IPO7 ITM2B ITPR1 KCNK1 KHDRBS1 KIF1B KLC1 KPNB1 LAMTOR3 LRPPRC MACROH2A1 MAP2K1 MAP4K3 MAPK1 MDH1 MEF2A MGLL MGST3 MNDA MRPL16 MRPL22 MTMR9 MTX2
NDFIP1 NDRG4 NDUFA2 NDUFA7 NDUFB8 NDUFS3 NIPSNAP2 NPEPPS NRN1 OLFM1 OXR1 P4HA1 PAFAH1B1 PAPSS1 PCNA PDE4B PEG3 PIK3R4 PITPNB PLCL2 PMPCB POLR2K PON2 PPA1 PPT1
PRDX2 PRDX3 PRKAR1B PRKAR2B PRKCB PSD3 PSMB4 PSMC6 PSMD11 PTPRN2 PYHIN1 RAB6A RAB6C RAB6D RAB7A RAP1GDS1 RB1CC1 RCAN2 RGS20 RHEB RIMS2 RNF6 RPL15 SAT1 SCN2A
SCP2 SDHB SDHD SERINC3 SLC12A5 SLC25A14 SLC25A3 SLC25A5 SLC6A1 SNCA SNRK SNX10 SNX3 SON SPCS1 SPG21 SRP54 SRSF2 SSB STMN2 STXBP1 SV2A SV2B SYNJ1 SYT1
TACC2 TAGLN3 THYN1 TMEM126B TMEM147 TMEM14A TMSB10 TOMM20 TPI1 TSPAN7 TTC3 UBA3 UBC UBE2D3 UGP2 UQCRC1 VAMP7 VDAC3 VSNL1 WASF1 WFDC1 YME1L1 YWHAB YWHAH ZFR
ZNF706

Gene set: PMC6926344-mmc2.xlsx-Supplementary Table 4-Genes At The Intersection Of Estrogen Up-Regulated FC 1 5 And Alzheimer Down-Regulated
Study: PMC6926344
